K562_HAEMATOPOIETIC_AND_LYMPHOID_TISSUE
Homo sapiens, Harmonizome dataset CCLE Cell Line Proteomics

Chronic Myeloid Leukemia, BCR-ABL1+ cell line (Cancer Cell Line Encyclopedia)

Link: https://depmap.org/portal/cell_line/K562_HAEMATOPOIETIC_AND_LYMPHOID_TISSUE
Set type: cell line
Association: gene-cell line associations by differential expression of genes across cell lines
Measurement: protein expression by mass spectrometry

Genes (330):
VPS26C, SETD5, ABI2, BEND5, CHM, PFN2, TFPI, SORBS2, ATRAID, OCIAD2, ATXN7L1, TP53I3, GPX7, LIMCH1, TIMP3, TTC3, PXDN, ARMC1, GBA1, TFAP2B, TNFRSF1A, LGALS3BP, AHR, HAUS1, PPP1CA,
DNAJC25, GEMIN7, ENTPD4, HLA-A, ELAPOR1, HSPBAP1, NENF, OSBPL1A, DGLUCY, KCTD21, ATG101, SLC25A46, CTNNA2, IER3IP1, KDM6B, ZNF770, ASAP2, RNF149, MBTPS2, MRPL42, ALB, VAMP5, DLG2, KIF3A, CARD16,
ZNF687, EGFR, DNAJC5, EP400P1, FBXO22, G6PC3, SUMO2, ZNF414, PLPP6, H2AZ2, NBEAL1, NHERF1, CTNNB1, SV2A, VILL, KDELR3, CEP164, SEZ6L2, TRAK2, NPM3, STEAP3, CTSD, PSD3, KIAA1217, EPB41L4B,
MAP2K3, KIDINS220, CANT1, PMPCA, TFAP2A, PEBP1, UQCR10, PRDX5, FAM241A, ALDH3A1, PPT1, CD44, CDK11A, PTPN1, TMEM184B, KAT6B, ACP2, CALU, UBTD2, TRMT2A, ALDH1B1, ELL2, APP, KMT2D, SPRYD4,
TUBB6, PFKL, RTEL1, INA, OSMR, PUS10, OVCA2, PDE4DIP, ZNF827, CEP120, MTG1, YY1AP1, MECR, PTPRK, MRPS6, EEF2, TMCO1, MB, PPP2R1A, MTFMT, ANKH, ADSL, SURF4, PDE6D, SRCAP,
ABCC2, ADAM9, ELMO3, GSTM1, TLE1, ZBTB20, SDC1, GOLM1, PCOLCE, DNAJA2, MCM8, PKP1, HIBCH, TGFBR3, ACSL1, GNPAT, PLXNA3, B3GALT6, OTUD4, MRPS25, SHANK2, SETD1A, ACAT2, GPA33, MTAP,
ATXN1, ZHX2, MRPL52, ZSCAN21, FRMD4A, VCPIP1, AKR1B1, BTN3A3, SMARCA1, SLC25A13, DCUN1D2, F8, EEF1AKMT1, SUMF1, PCBP2, RCAN1, THOC3, FLNB, SOX9, SERPINE2, GEN1, SLCO4A1, WBP11, SLC39A10, ARHGEF17,
TBP, PTPN6, ZBED3, CTNNBIP1, BCAS1, MAP4K3, SELENOF, TK1, RHOJ, HNF1A, NSFL1C, CAMK2B, ERCC8, ELF3, TMEM98, GSR, NDUFV2, HOGA1, MATR3, HSPA2, CCN3, ADCY9, EPB41L2, STRN3, FER1L4,
COMMD6, NAP1L4, MINK1, CENPF, HPS5, PCDH7, NDUFB6, MCCC1, ITGA6, N4BP2L2, AKAP9, DDR2, RAB5IF, GSTA5, IPO9, GTF2H2, ATG5, FBLL1, NEDD1, CLN5, BSCL2, PAG1, PALD1, SHROOM1, USP33,
CALD1, ITGB4, MIDEAS, TARBP2, NFYA, PCBD1, ANKRD39, U2AF1, FAS, KMO, CDC27, ICOSLG, MAN2B1, TPD52, KIAA0586, GAB1, TRIP10, KRT79, GGT7, PEX12, RBM14, SHFL, PCBP3, ERBB2, KHSRP,
MFN2, TTL, TTC4, LRWD1, LSM12, KDM3B, PMM2, CHORDC1, CRYBG1, STAT3, RPLP1, OMA1, COL2A1, CEBPG, MCMBP, S100A10, GULP1, HEXIM2, PCNA, MTHFD1L, LOXL3, LIPE, SPINT1, PPP1R37, TTC39C,
CAB39L, SNAP25, ARHGAP35, RASSF8, NEGR1, CBR4, RBP7, RPS24, RTKN, TAF1C, TUFM, CPEB3, TECPR2, ITIH4, RNF41, FKRP, PEX2, ZFHX3, CMTM6, KTI12, ZMIZ2, KRT13, PSMC5, DDX17, HMGCR,
GTF3C2, STRN, COPA, BRI3BP, THUMPD1, DNAJC24, CD33, EPHA7, RNF7, OCRL, PTPMT1, TULP3, TSC22D1, EVI2B, ZNF830, SUCO, GLYR1, LIMA1, DLG1, IL18, ZFHX4, DNLZ, FAM117B, NPTN, CRACD,
LMO7, SRP9, GPATCH8, TYK2, MYO1B
